# PMC7248557 F1

Organism: Homo sapiens
Source: Enrichr library PFOCR Pathways 2023
Set type: genes read from a pathway figure of a published paper
Resource: https://pfocr.wikipathways.org/

Genes (10):
IRAK2, IRAK4, IRF3, LBP, MAK, MYD88, TIRAP, TLR4, TRAF3, TRAF6

Study: PMC7248557
